Organism: Pseudomonas aeruginosa PAO1
Source: Gene Ontology annotations
Aspect: molecular function
Evidence codes: IBA biological aspect of ancestor; IEA electronic annotation

Genes annotated directly (1):
- eco (ecotin): enables, IEA; IBA

GO term: serine-type endopeptidase inhibitor activity
Binds to and stops, prevents or reduces the activity of a serine-type endopeptidase.
Identifier: GO:0004867
Parent terms: is a endopeptidase inhibitor activity
